Organism: Homo sapiens
Source: singleCellBase
Tissue: Lymph node

Markers, PMID 31402260 (1):
- NKG7 (natural killer cell granule protein 7)

Markers, PMID 32866963 (4):
- GZMB (granzyme B)
- NKG7 (natural killer cell granule protein 7)
- GNLY (granulysin)
- NCAM1 (neural cell adhesion molecule 1)

Cell type: Natural killer (NK) cells, Lymph node
Papers: Single-Cell Survey of Human Lymphatics Unveils Marked Endothelial cells Heterogeneity and Mechanisms of Homing for Neutrophils | Human germinal centres engage memory and naive B cells after influenza vaccination
